Compound: WAY-346562
Species: Homo sapiens
Database: Probes & Drugs

Targets (6):
- ALDH1A1 (aldehyde dehydrogenase 1 family member A1): biochemical pActivity 4.4
- FFP: biochemical pActivity 4.5
- LMNA (lamin A/C): biochemical pActivity 4.95
- MAPK1 (mitogen-activated protein kinase 1): biochemical pActivity 4.4
- MAPT (microtubule associated protein tau): biochemical pActivity 4.55
- NPC1 (NPC intracellular cholesterol transporter 1): biochemical pActivity 6.1
